MMP11 (Homo sapiens): relations recorded in curated interaction databases

MMP11 interacts with PRPF40A (BIND/HPRD) [PMID 15231748]; SERPINA1 (HPRD) [PMID 7523394].